Organism: Homo sapiens
Source: Harmonizome dataset HPO Gene-Disease Associations
Set type: phenotype
Association: gene-phenotype associations by mapping disease genes to disease phenotypes
Measurement: association by data aggregation

Genes (115):
HMBS NFIX HRAS HDAC8 PPT1 GPHN PRNP SOX2 SNRPN HESX1 SEPTIN9 ZNF365 GNS SGSH DNA2 SOX3 WFS1 DUOXA2 EPG5 SLC26A4 MAGEL2 NDP SMC1A SEPSECS NSDHL
SMC3 OTX2 SKI AGA LIMK1 CLIP2 GTF2I NKX2-1 LHX4 TNXB TSHB RFC2 NDN LHX3 DHCR7 MOG NAGLU TG HLA-DRB1 PER2 DUOX2 IDUA SHANK3 CDKL5 PAX8
FGFR2 SLC9A6 PGAP3 NIPBL SLC6A5 LIAS SLC2A1 ASPA SLITRK1 CISD2 MFSD8 DCTN1 FGFR1 NKX2-5 THRB POMT1 MBD5 CEP57 GNE PROKR2 GLRB TRHR DMPK VPS13A FOXE1
EHMT1 PROP1 SMARCB1 BAZ1B FLII HGSNAT SATB2 RAD21 CPOX AHDC1 DNMT1 P2RY11 NTNG1 CREBBP PSEN2 SLC5A5 TPO IDS GLRA1 TBL2 TSHR FOXG1 DDC ELN ANK3
SOD1 HDAC4 RAI1 HLA-DQB1 POU1F1 HCRT CTSH IYD UBE3A TNFSF4 GTF2IRD1 THRA SPR MECP2 TRPV4

Gene list: sleep disturbance
An abnormality of sleep including such phenomena as 1) insomnia/hypersomnia, 2) non-restorative sleep, 3) sleep schedule disorder, 4) excessive daytime somnolence, 5) sleep apnea, and 6) restlessness. (Human Phenotype Ontology, HP_0002360)
Link: http://compbio.charite.de/hpoweb/showterm?id=HP:0002360
